Golgi to endosome transport
Aspergillus nidulans FGSC A4, Gene Ontology annotations

The directed movement of substances from the Golgi to early sorting endosomes. Clathrin vesicles transport substances from the trans-Golgi to endosomes.

Identifier: GO:0006895
Synonyms: Golgi to endosome vesicle-mediated transport; TGN to endosome transport; trans-Golgi to endosome transport
Parent terms: is a post-Golgi vesicle-mediated transport; is a cytosolic transport
Aspect: biological process
Evidence codes: IBA biological aspect of ancestor; IEA electronic annotation

Genes annotated directly (4):
- ANIA_05710 (VHS domain protein): involved in, IBA; IEA
- ANIA_06531 (protein vps45): involved in, IEA
- ANIA_08710 (putative chitin biosynthesis protein (Chs5)): involved in, IEA
- dop1: involved in, IEA

Genes annotated directly: involved in, IBA (4):
- ANIA_03821 (uncharacterized protein)
- ANIA_04207 (AP-1 complex subunit gamma)
- ANIA_04463 (clathrin heavy chain)
- vps10
